Organism: Homo sapiens
Source: Harmonizome dataset HMDB Metabolites of Enzymes
Set type: metabolite
Association: protein-metabolite associations by manual literature curation
Measurement: association by literature curation

Genes (33):
- ACP2 (acid phosphatase 2, lysosomal)
- ACP4 (acid phosphatase 4)
- ACP5 (acid phosphatase 5, tartrate resistant)
- ADH1A (alcohol dehydrogenase 1A (class I), alpha polypeptide)
- ADH1B (alcohol dehydrogenase 1B (class I), beta polypeptide)
- ADH4 (alcohol dehydrogenase 4 (class II), pi polypeptide)
- ADH6 (alcohol dehydrogenase 6 (class V))
- ADHFE1 (alcohol dehydrogenase iron containing 1)
- AKR1A1 (aldo-keto reductase family 1 member A1)
- ALDH1B1 (aldehyde dehydrogenase 1 family member B1)
- ALPG (alkaline phosphatase, germ cell)
- ALPI (alkaline phosphatase, intestinal)
- ALPL (alkaline phosphatase, biomineralization associated)
- AWAT2 (acyl-CoA wax alcohol acyltransferase 2)
- CES5A (carboxylesterase 5A)
- FAR2 (fatty acyl-CoA reductase 2)
- FUCA2 (alpha-L-fucosidase 2)
- GUSB (glucuronidase beta)
- KL (klotho)
- LRAT (lecithin retinol acyltransferase)
- MECR (mitochondrial trans-2-enoyl-CoA reductase)
- NR1I3 (nuclear receptor subfamily 1 group I member 3)
- PON1 (paraoxonase 1)
- PON2 (paraoxonase 2)
- PON3 (paraoxonase 3)
- PTGR3 (prostaglandin reductase 3)
- PXYLP1 (2-phosphoxylose phosphatase 1)
- RTN4IP1 (reticulon 4 interacting protein 1)
- SORD (sorbitol dehydrogenase)
- SULT2B1 (sulfotransferase family 2B member 1)
- TP53I3 (tumor protein p53 inducible protein 3)
- VAT1 (vesicle amine transport 1)
- VAT1L (vesicle amine transport 1 like)

Gene list: 1-Hexanol
Link: http://www.hmdb.ca/metabolites/HMDB12971
